Organism: Homo sapiens
Source: Harmonizome dataset GO Biological Process Annotations 2023
Set type: biological process
Association: gene-biological process associations from curated gene annotations
Measurement: association by literature curation

Genes (32):
- AIF1 (allograft inflammatory factor 1)
- ANGPT2 (angiopoietin 2)
- CORO1B (coronin 1B)
- DUSP3 (dual specificity phosphatase 3)
- ELANE (elastase, neutrophil expressed)
- NOTCH1 (notch receptor 1)
- NRG1 (neuregulin 1)
- PTPN2 (protein tyrosine phosphatase non-receptor type 2)
- ROBO1 (roundabout guidance receptor 1)
- ROBO2 (roundabout guidance receptor 2)
- SEMA3A (semaphorin 3A)
- SEMA3B (semaphorin 3B)
- SEMA3C (semaphorin 3C)
- SEMA3D (semaphorin 3D)
- SEMA3E (semaphorin 3E)
- SEMA3F (semaphorin 3F)
- SEMA3G (semaphorin 3G)
- SEMA4A (semaphorin 4A)
- SEMA4B (semaphorin 4B)
- SEMA4C (semaphorin 4C)
- SEMA4D (semaphorin 4D)
- SEMA4F (ssemaphorin 4F)
- SEMA4G (semaphorin 4G)
- SEMA5A (semaphorin 5A)
- SEMA5B (semaphorin 5B)
- SEMA6A (semaphorin 6A)
- SEMA6B (semaphorin 6B)
- SEMA6C (semaphorin 6C)
- SEMA6D (semaphorin 6D)
- SEMA7A (semaphorin 7A (JohnMiltonHagen blood group))
- SLIT2 (slit guidance ligand 2)
- THBS1 (thrombospondin 1)

Gene set: negative regulation of chemotaxis
Any process that stops, prevents, or reduces the frequency, rate or extent of the directed movement of a motile cell or organism in response to a specific chemical concentration gradient. (Gene Ontology, GO_0050922)
Link: http://amigo.geneontology.org/amigo/term/GO_0050922
